Organism: Homo sapiens
Source: ChEA3 tissue library, cervix
Content: genes co-expressed with the factor in samples of this tissue

Co-expressed genes (300):
KCNQ5, ITGA6, OVOL2, QRFPR, INPP4B, ESX1, HMGA2, ZNF732, PHYHIPL, MYO1B, KRT19P1, RIPPLY2, CDC50B, RSPO4, LAMA3, AJAP1, PTBP3, NETO1, CST6, FST, PSMC1P9, STEAP1B, BNIP3P17, TGFA, FLRT3,
SLITRK6, GPAT2, F3, LHX1, CDH3, ELAVL2, SERPINB7, BNC1, DCBLD2, RAB38, TRNP1, LHX6, MYH16, GABRA5, COL17A1, PTHLH, LRRC8C, ARHGAP29, ARB2BP, SORCS3, FBXL21P, ZBED2, GALNT3, RPS26P4, APCDD1L,
MATN3, CTCFL, ASIC2, FAM3C2P, CTSV, MRPL30P1, PPP1R14C, CDS1, EMB, BCRP4, GYG1P3, PRNP, ALCAM, GYG1P1, KDF1, LAMC2, NEFHP1, PRR18, FERMT1, EVA1A, EFNB2, WNT7A, LL0XNC01-221F2.2, SERPINB5, THBS1,
PPIAP9, EPCAM, ADGRF4, MBOAT2, ALDH1A3, STK24P1, STEAP1, RPL7AP28, HMGA1P1, HNRNPA1P26, S100A14, ARL4C, CDHR1, GJB2, AC087762.1, C1orf116, AFAP1L2, FGF5, XDH, SERPINB2, OR2W3, SH2D5, TBX18, NPBWR1, NKX2-4,
KHSRPP1, ACTG1P11, ACTG1P2, HTR1B, GALNT14, FLRT2, COL22A1, GCK, ACTBL2, PSPC1P2, FGFBP1, P2RY2, CGB8, IGFBPL1, VSTM2L, AC008522.1, ANXA2, RP4-742C19.12, RP11-402P6.12, ANKRD20A10P, MOB3B, RPSAP52, DUX4L34, ZNF878, BEX1,
BEX2, CYGB, TSPAN1, INSYN2B, PCDHAC1, PAK2, CAV1, LDHAP5, ITCH, SOX15, BLCAP, EMP1, ANXA8, HNRNPA1P33, CNTNAP3P2, NAA50, HSPE1P3, GOLT1A, MRGPRX3, ARRDC4, MAP3K9, RGS20, RP11-478C6.6, SUPT16HP1, RP11-478C6.5,
CTSC, GPR180, HTR7, CAMK2N1, YWHAZ, HAS2, LPAR3, PNLIPRP3, GINS1, MMP1, GSTP1, NRCAM, KRTAP2-3, HNRNPA1P8, CDH1, CAV2, HCG4, IGF2BP2, TMEM125, PTPN1, EEF1A1P1, CCND2, ZNF518B, RP11-420K14.3, GPR39,
SLFN13, BMS1P13, BMS1P15, AC005336.4, SLC2A9, SPCS3, B3GNT5, MICAL2, UAP1, FOXD1, YWHAB, IRX4, TP63, KRT79, TJP2, C14orf39, ARF6, PRKCQ, RBM46, BTBD7, FAM3C, VAPB, WIF1, HMGN2P31, CAP1,
SOX9, CNN2P4, DSG2, ISM2, CDC42, TMA16P1, MDFI, KRT6A, CRYBG1, FDX1P1, CLDN7, FHOD3, EDARADD, CCND1, CGB7, RP11-83M16.3, MTSS1, AC079776.4, RP11-529J17.1, BMAL2, TFPI2, NET1, NIPAL1, RP11-295P22.2, GJB3,
STK39, OSTF1P1, GPR87, CD2AP, RMI1, HSD17B3, NHLRC1, CNTN1, PTPRZ1, RP11-665C16.9, RPL36AP15, ARHGEF35, ITGB6, AD000091.3, SDR42E1, MAGEE1, CXorf49, CXorf49B, EPHB2, PPP4R4, GSK3B, S100A2, C18orf54, ARMC10P1, MAJIN,
RP11-82H13.2, PDLIM1, GCNT1, PLPPR5, PLXNA2, CPNE4, RP11-1070B7.2, BAIAP2L2, DCK, PAQR9, STK24, GNPNAT1, ETS1, PALM2AKAP2, GS1-44D20.1, NAA20, KLF7, CTC-454I21.3, TACSTD2, TMEM171, OCIAD2, SSR3, FKBP1A, ERVMER34-1, CDCA4,
RPL23AP69, XIRP2, ARL6, RP11-163O19.8, JAG1, EIF2S1, EEF1A1P27, ZNF560, KCNS1, PTPN20CP, TUBAL3, CNTNAP3B, HNRNPA1P63, CYP24A1, AC008268.2, PDCL3P3, PYGB, ZNF542P, KLRG2, AC004556.1, LRRN4, MCC, GPR19, ZNF658B, RP11-1378G18.1

Transcription factor: NKX1-2 (NK1 homeobox 2)
